keratoconjunctivitis sicca
Rattus norvegicus, Alliance of Genome Resources disease annotations

Drying and inflammation of the conjunctiva as a result of insufficient lacrimal secretion. When found in association with XEROSTOMIA and polyarthritis, it is called SJOGREN'S SYNDROME.

Identifier: DOID:12895
Synonyms: KCS
Parent terms: is a dry eye syndrome; is a keratoconjunctivitis
Evidence codes: IEA electronic annotation

Associated genes (4):
- Ccr5 (C-C motif chemokine receptor 5): marker via orthology, IEA based on CCR5 (Hsa)
- Il6 (interleukin 6): marker via orthology, IEA based on IL6 (Hsa)
- Maml1 (mastermind-like transcriptional coactivator 1): implicated via orthology, IEA based on MAML1 (Hsa)
- Tnf (tumor necrosis factor): marker via orthology, IEA based on TNF (Hsa)
